# anterior/posterior axis specification, embryo

Organism: Danio rerio
Source: Gene Ontology annotations
Aspect: biological process
Evidence codes: IMP mutant phenotype

The specification of the anterior/posterior axis of the embryo by the products of genes expressed maternally and genes expressed in the zygote.

Genes annotated directly (2):
- adar (adenosine deaminase RNA specific): acts upstream of or within, IMP PMID:36127363
- cactin (cactin): involved in, IMP PMID:20348034

Further genes annotated to more specific terms (12):
buc, dctn2, pld6, pum1, stk31, tdrd1, tdrd15, tdrd5, tdrd6a, tdrd6b, tdrd7a, tdrd7b

Identifier: GO:0008595
Parent terms: is a embryonic axis specification; is a anterior/posterior axis specification; part of tripartite regional subdivision
Child terms with annotated genes: maternal determination of anterior/posterior axis, embryo (12)
